Gene list: Human papillomavirus 19 early protein (gene: E2)
Species: Homo sapiens
Database: Enrichr library Virus-Host PPI P-HIPSTer 2020
Set type: human proteins that interact, or are predicted to interact, with a virus or viral protein
Resource: http://phipster.org/

Genes (48):
- APP (amyloid beta precursor protein)
- ARHGEF4 (Rho guanine nucleotide exchange factor 4)
- ATM (ATM serine/threonine kinase)
- B2M (beta-2-microglobulin)
- BAG3 (BAG cochaperone 3)
- BRCA1 (BRCA1 DNA repair associated)
- BRD4 (bromodomain containing 4)
- BRDT (bromodomain testis associated)
- CD8A (CD8 subunit alpha)
- CDK2 (cyclin dependent kinase 2)
- CSNK2A1 (casein kinase 2 alpha 1)
- CTNNB1 (catenin beta 1)
- DNAL4 (dynein axonemal light chain 4)
- DYNLL1 (dynein light chain LC8-type 1)
- DYNLL2 (dynein light chain LC8-type 2)
- EEF1D (eukaryotic translation elongation factor 1 delta)
- ELAVL1 (ELAV like RNA binding protein 1)
- ESR1 (estrogen receptor 1)
- FN1 (fibronectin 1)
- GRB2 (growth factor receptor bound protein 2)
- GSK3B (glycogen synthase kinase 3 beta)
- HNRNPA0 (heterogeneous nuclear ribonucleoprotein A0)
- HNRNPA3 (heterogeneous nuclear ribonucleoprotein A3)
- HNRNPR (heterogeneous nuclear ribonucleoprotein R)
- HSP90AA1 (heat shock protein 90 alpha family class A member 1)
- ITGA4 (integrin subunit alpha 4)
- LILRB1 (leukocyte immunoglobulin like receptor B1)
- LRRK2 (leucine rich repeat kinase 2)
- MDM2 (MDM2 proto-oncogene)
- PFAS (phosphoribosylformylglycinamidine synthase)
- RPL23 (ribosomal protein L23)
- SFN (stratifin)
- SRC (SRC proto-oncogene, non-receptor tyrosine kinase)
- SRSF3 (serine and arginine rich splicing factor 3)
- STAT1 (signal transducer and activator of transcription 1)
- STAT3 (signal transducer and activator of transcription 3)
- TARS1 (threonyl-tRNA synthetase 1)
- TRIB3 (tribbles pseudokinase 3)
- TRIM28 (tripartite motif containing 28)
- UBD (ubiquitin like modifier D)
- VARS1 (valyl-tRNA synthetase 1)
- VCAM1 (vascular cell adhesion molecule 1)
- YWHAB (tyrosine 3-monooxygenase/tryptophan 5-monooxygenase activation protein beta)
- YWHAE (tyrosine 3-monooxygenase/tryptophan 5-monooxygenase activation protein epsilon)
- YWHAG (tyrosine 3-monooxygenase/tryptophan 5-monooxygenase activation protein gamma)
- YWHAH (tyrosine 3-monooxygenase/tryptophan 5-monooxygenase activation protein eta)
- YWHAQ (tyrosine 3-monooxygenase/tryptophan 5-monooxygenase activation protein theta)
- YWHAZ (tyrosine 3-monooxygenase/tryptophan 5-monooxygenase activation protein zeta)
